# tail-anchored membrane protein insertion into ER membrane

Organism: Caenorhabditis elegans
Source: Gene Ontology annotations
Aspect: biological process
Evidence codes: IBA biological aspect of ancestor; IEA electronic annotation; ISS sequence or structural similarity

A process of protein insertion into the endoplasmic reticulum (ER) membrane in which a tail-anchored (TA) transmembrane protein is incorporated into an endoplasmic reticulum (ER) membrane. TA transmembrane protein, also named type II transmembrane proteins, contain a single C- terminal transmembrane region.

Genes annotated directly (2):
- asna-1 (ATPase asna-1): involved in, IBA; ISS PMID:17289575
- wrb-1 (Guided entry of tail-anchored proteins factor 1): involved in, IEA; IBA

Genes annotated directly: involved in, IBA (7):
emc-1, emc-2, emc-3, emc-5, emc-6, F25H2.4, Y43F8C.7

Identifier: GO:0071816
Synonyms: protein insertion of tail-anchored membrane proteins into ER membrane; tail-anchored membrane protein insertion into endoplasmic reticulum membrane; type II transmembrane protein insertion into ER membrane
Parent terms: is a protein insertion into ER membrane
